Kinase: PDK3 (pyruvate dehydrogenase kinase 3)
Species: Homo sapiens
Database: KEA3, PhosphoSitePlus 2021 library
Content: substrates from PhosphoSitePlus

Substrates (2):
- PDHA1 (pyruvate dehydrogenase E1 subunit alpha 1)
- PDHA2 (pyruvate dehydrogenase E1 subunit alpha 2)
